GO term: netrin receptor activity
Species: Homo sapiens
Database: Gene Ontology annotations
Description: Combining with a netrin signal and transmitting the signal from one side of the membrane to the other to initiate a change in cell activity.
Identifier: GO:0005042
Parent terms: is a transmembrane signaling receptor activity
Child terms with annotated genes: netrin receptor activity involved in chemorepulsion (1)
Aspect: molecular function
Evidence codes: IBA biological aspect of ancestor; IEA electronic annotation; TAS traceable author statement

Genes annotated directly (1):
- UNC5C (unc-5 netrin receptor C): enables, TAS PMID:9782087; IEA; IBA

Genes annotated directly: enables, IEA; IBA (4):
UNC5B, UNC5D, UNC5A, UNC5CL
